# Highly expressed in Endothelial cell sinusoidal

Organism: Mus musculus
Source: miEAA, Cellular miRNAome Highly expressed mature

microRNAs (14):
- mmu-miR-126a-3p
- mmu-miR-222-3p
- mmu-miR-10a-5p
- mmu-miR-100-5p
- mmu-miR-26a-5p
- mmu-miR-92a-3p
- mmu-miR-127-3p
- mmu-miR-99b-5p
- mmu-miR-191-5p
- mmu-let-7c-5p
- mmu-miR-126a-5p
- mmu-miR-22-3p
- mmu-let-7f-5p
- mmu-miR-21a-5p
